regulation of vernalization response
Arabidopsis thaliana, Gene Ontology annotations

Any process that modulates the frequency, rate or extent of the vernalization response, by which induction of flowering is normally caused by extended exposure to cold temperatures.

Identifier: GO:0010219
Parent terms: is a regulation of response to stress
Regulates: regulates vernalization response
Child terms with annotated genes: positive regulation of vernalization response (3); negative regulation of vernalization response (1)
Aspect: biological process
Evidence codes: IMP mutant phenotype

Genes annotated directly (2):
- ELF6 (Zinc finger (C2H2 type) family protein / transcription factor jumonji (jmj) family protein): acts upstream of or within negative effect, IMP PMID:25219852
- AT2G22370 (mediator of RNA polymerase II transcription subunit): acts upstream of or within, IMP PMID:23326539

Further genes annotated to more specific terms (4):
- AGL24 (AGAMOUS-like 24)
- AGL31 (AGAMOUS-like 31)
- FES1 (Zinc finger C-x8-C-x5-C-x3-H type family protein)
- SKB1 (SHK1 binding protein 1)
